Phenotype: Sunken fontanelle
Species: Homo sapiens
Database: Human Phenotype Ontology gene annotations
Description: Fontanelle that is more deeply set than normal. Fontanelles are normally relatively firm and curve only slightly inward. A sunken fontanelle can be a sign of dehydration or marasmus.
Identifier: HP:6000084
Parent terms: is a Abnormal fontanelle morphology

Genes with this phenotype in their diseases (1):
- LDB3 (LIM domain binding 3): cardiomyopathy, dilated, 2l (OMIM:621237, 1/1)
